# crosslinking

Organism: Homo sapiens
Source: Harmonizome dataset GeneRIF Biological Term Annotations
Set type: biological term
Association: gene-biological term associations from literature-supported statements describing functions of genes
Measurement: association by literature curation

Genes (180):
ADGRG1, SIGLEC8, LAIR2, FAN1, PTX3, TTN, FGFR3, YWHAG, GRIK2, ANPEP, CD40LG, CBL, SMN2, EGFR, COL1A1, SSB, RELA, TNFSF13, TLR7, GSK3B, LILRA2, F8, MAPT, CXCL8, FCER1A,
TARDBP, WAS, POLN, FAAP24, F13B, TGFB1, PLN, FCGR1A, AGO2, CD8A, FCGR3B, PSORS4, APOA4, ICAM2, TGM2, ATP2A2, CD247, CDKN1A, PECAM1, FGG, CAMLG, CD58, CSRP3, PRDM1, BRCA1,
LILRB5, SLX4, CD44, SYK, FBLN5, CRYAA, FGA, LILRB1, SNCB, ISCU, STAT1, CSK, IGFBP2, SNCA, SOD1, PAX5, KIR3DL1, FANCD2, PTPRC, FASLG, PI3, NCR2, ABCB9, UBE2T, CORO1A,
IL4, TNFSF10, IFNA1, YBX1, VCAM1, FANCC, ELAVL1, TGM3, XPC, SLC4A1, TCAP, ACTG1, FXN, IL15, COL4A1, KCNN2, CD81, ITGB1, TP53, MCM2, PXDN, NUMA1, ITGA3, ERBB2, CALB1,
TRB, CD37, LAIR1, SLC6A3, SDC4, CD300A, COL4A3, CASP3, AKT1, FANCI, RAD51, ITIH1, FCGR2A, FCGR2B, CCL20, LPP, CAMP, CFTR, SMN1, CD38, LOX, ST3GAL1, INPP5D, ICAM1, KIR2DL4,
POLQ, LGALS3, IL21, SYNM, CLEC4D, IVL, IL3, TNFSF9, THBD, TGM1, CNR2, TLR4, PTGS2, MUC1, FCGR3A, EPHB6, ABCB1, F5, ANXA2, FAS, F13A1, SERPINF2, MYH9, HLA-G, CFL1,
CD46, TNFAIP6, SFTPD, ACTN2, HTT, APP, ATXN1, ELN, AREG, BST2, NLGN3, S100A4, TNF, RPTOR, DDB2, HNRNPD, HMGCL, VIM, AIF1L, BTLA, TNKS, PLAAT4, CD79B, LCK, KITLG,
S100A11, KIFC1, HSPB6, LACRT, RAP1GDS1
